TMEM181
Homo sapiens, Harmonizome dataset Pathway Commons Protein-Protein Interactions

transmembrane protein 181. The TMEM181 gene encodes a putative G protein-coupled receptor expressed on the cell surface (Carette et al., 2009 [PubMed 19965467]; Wollscheid et al., 2009 [PubMed 19349973]).[supplied by OMIM, Jan 2010] (NCBI Entrez Gene Database, 57583)

Link: http://www.ncbi.nlm.nih.gov/gene/57583
Set type: interacting protein
Association: protein-protein associations from low-throughput or high-throughput protein-protein interaction data
Measurement: association by data aggregation

Genes (44):
ADGRL4, ICAM2, PRNP, SLC9A7, ATP6V0A2, HGSNAT, BSG, EMP1, PLPP2, LNPEP, NPC1, ATP1B3, SLC29A1, TSPAN3, SLC11A2, SPPL2A, ABCC4, CD47, SLC36A4, EMP3, IL13RA2, CD59, SLC12A2, SLC43A3, TMEM87A,
FAP, MPZL1, NPTN, LAMP1, CLDND1, SLC46A1, PACC1, CD63, GLMP, SLCO3A1, SLC15A4, CD40, LAMP2, PTPRJ, SLC3A2, SYPL1, SCARB2, MPZL2, SLC7A1
